microRNA set: vitamin transport (GO:0051180)
Species: Homo sapiens
Database: miEAA, GO Annotations indirect mature

microRNAs (44):
hsa-miR-4728-5p, hsa-miR-192-5p, hsa-miR-5699-5p, hsa-miR-3202, hsa-miR-1289, hsa-miR-1273h-5p, hsa-miR-7154-3p, hsa-miR-181d-3p, hsa-miR-3689c, hsa-miR-5196-5p, hsa-miR-431-5p, hsa-miR-627-3p, hsa-miR-3135b, hsa-miR-335-5p, hsa-miR-4323, hsa-miR-558, hsa-miR-4294, hsa-miR-5685, hsa-miR-3663-3p, hsa-miR-6722-5p, hsa-miR-3179, hsa-miR-4740-3p, hsa-miR-6785-5p, hsa-miR-3198, hsa-miR-4747-5p,
hsa-miR-6799-5p, hsa-miR-149-3p, hsa-miR-6869-5p, hsa-miR-6779-5p, hsa-miR-30b-3p, hsa-miR-3689b-3p, hsa-miR-4690-3p, hsa-miR-6883-5p, hsa-miR-7106-5p, hsa-miR-215-5p, hsa-miR-924, hsa-miR-6780a-5p, hsa-miR-1305, hsa-miR-3689a-3p, hsa-miR-135a-5p, hsa-miR-3158-5p, hsa-miR-4751, hsa-miR-135b-5p, hsa-miR-4309
